# hypoxanthine metabolic process

Organism: Pseudomonas aeruginosa PAO1
Source: Gene Ontology annotations
Aspect: biological process
Evidence codes: IBA biological aspect of ancestor

The chemical reactions and pathways involving hypoxanthine, 6-hydroxy purine, an intermediate in the degradation of adenylate. Its ribonucleoside is known as inosine and its ribonucleotide as inosinate.

Genes annotated directly (1):
- PA4645 (hypoxanthine-guanine phosphoribosyltransferase): involved in, IBA

Further genes annotated to more specific terms (1):
- PA0148 (adenosine deaminase)

Identifier: GO:0046100
Synonyms: hypoxanthine metabolism
Parent terms: is a purine nucleobase metabolic process
Child terms with annotated genes: hypoxanthine biosynthetic process (1)
